specific granule
Canis lupus familiaris, Gene Ontology annotations

Granule with a membranous, tubular internal structure, found primarily in mature neutrophil cells. Most are released into the extracellular fluid. Specific granules contain lactoferrin, lysozyme, vitamin B12 binding protein and elastase.

Identifier: GO:0042581
Synonyms: secondary granule
Parent terms: is a secretory granule
Aspect: cellular component
Evidence codes: IEA electronic annotation; ISS sequence or structural similarity

Genes annotated directly (1):
- STXBP2 (syntaxin binding protein 2): located in, IEA; ISS

Genes annotated directly: located in, IEA (6):
ANXA3, LTF, OLFM4, SNAP23, STX4, STXBP3
